PCSK7
Homo sapiens, Harmonizome dataset Pathway Commons Protein-Protein Interactions

proprotein convertase subtilisin/kexin type 7. This gene encodes a member of the subtilisin-like proprotein convertase family, which includes proteases that process protein and peptide precursors trafficking through regulated or constitutive branches of the secretory pathway. It encodes a type 1 membrane bound protease that is expressed in many tissues, including neuroendocrine, liver, gut, and brain. The encoded protein undergoes an initial autocatalytic processing event in the ER and then sorts to the trans-Golgi network through endosomes where a second autocatalytic event takes place and the catalytic activity is acquired. This gene encodes one of the seven basic amino acid-specific members which cleave their substrates at single or paired basic residues. It can process proalbumin and is thought to be responsible for the activation of HIV envelope glycoproteins gp160 and gp140. This gene has been implicated in the transcriptional regulation of housekeeping genes and plays a role in the regulation of iron metabolism. A t(11;14)(q23;q32) chromosome translocation associated with B-cell lymphoma occurs between this gene and its inverted counterpart. [provided by RefSeq, Feb 2014] (NCBI Entrez Gene Database, 9159)

Link: http://www.ncbi.nlm.nih.gov/gene/9159
Set type: interacting protein
Association: protein-protein associations from low-throughput or high-throughput protein-protein interaction data
Measurement: association by data aggregation

Genes (7):
- ELAVL1 (ELAV like RNA binding protein 1)
- PMCH (pro-melanin concentrating hormone)
- CSDE1 (cold shock domain containing E1)
- HNRNPD (heterogeneous nuclear ribonucleoprotein D)
- PABPC1 (poly(A) binding protein cytoplasmic 1)
- HSPA5 (heat shock protein family A (Hsp70) member 5)
- SYNCRIP (synaptotagmin binding cytoplasmic RNA interacting protein)
